# cgvhd

Organism: Homo sapiens
Source: Harmonizome dataset GeneRIF Biological Term Annotations
Set type: biological term
Association: gene-biological term associations from literature-supported statements describing functions of genes
Measurement: association by literature curation

Genes (9):
- CCL5 (C-C motif chemokine ligand 5)
- CTLA4 (cytotoxic T-lymphocyte associated protein 4)
- HP (haptoglobin)
- IL21 (interleukin 21)
- MICA (MHC class I polypeptide-related sequence A)
- PDGFRA (platelet derived growth factor receptor alpha)
- PDGFRB (platelet derived growth factor receptor beta)
- THPO (thrombopoietin)
- TNFSF13B (TNF superfamily member 13b)
